Effector T(Teff) cell, Brain, Merkel Cell Carcinoma
Homo sapiens, CellMarker 2.0

Cell Ontology: CL:0000911
Papers: Predominance of Central Memory T Cells with High T-Cell Receptor Repertoire Diversity is Associated with Response to PD-1/PD-L1 Inhibition in Merkel Cell Carcinoma. Clinical cancer research : an official journal of the American Association for 2020 (PMID 31932494)
Tissue: Brain
Condition: Merkel Cell Carcinoma

Marker genes (1):
- CD45RA: experiment (PMID 31932494)
